Organism: Homo sapiens
Source: Harmonizome dataset TargetScan Predicted Conserved microRNA Targets
Set type: microRNA
Association: target gene-microRNA associations predicted using conserved miRNA seed sequences
Measurement: association by computational motif search

Genes (11):
PARP16 EGR3 RNF44 HOXB8 TBX1 GORAB BAD GRK2 OSR1 MPDU1 LRP8

Gene set: hsa-miR-718
microRNA 718. microRNAs (miRNAs) are short (20-24 nt) non-coding RNAs that are involved in post-transcriptional regulation of gene expression in multicellular organisms by affecting both the stability and translation of mRNAs. miRNAs are transcribed by RNA polymerase II as part of capped and polyadenylated primary transcripts (pri-miRNAs) that can be either protein-coding or non-coding. The primary transcript is cleaved by the Drosha ribonuclease III enzyme to produce an approximately 70-nt stem-loop precursor miRNA (pre-miRNA), which is further cleaved by the cytoplasmic Dicer ribonuclease to generate the mature miRNA and antisense miRNA star (miRNA*) products. The mature miRNA is incorporated into a RNA-induced silencing complex (RISC), which recognizes target mRNAs through imperfect base pairing with the miRNA and most commonly results in translational inhibition or destabilization of the target mRNA. The RefSeq represents the predicted microRNA stem-loop. [provided by RefSeq, Sep 2009] (NCBI Entrez Gene Database, 100313781)
Link: http://www.targetscan.org/cgi-bin/targetscan/vert_70/targetscan.cgi?mirg=hsa-miR-718
